Organism: Homo sapiens
Source: Harmonizome dataset HMDB Metabolites of Enzymes
Set type: metabolite
Association: protein-metabolite associations by manual literature curation
Measurement: association by literature curation

Genes (34):
- DGAT2 (diacylglycerol O-acyltransferase 2)
- APOB (apolipoprotein B)
- MOGAT3 (monoacylglycerol O-acyltransferase 3)
- LIPC (lipase C, hepatic type)
- PNPLA3 (patatin like domain 3, 1-acylglycerol-3-phosphate O-acyltransferase)
- LIPA (lipase A, lysosomal acid type)
- CETP (cholesteryl ester transfer protein)
- APOE (apolipoprotein E)
- MOGAT2 (monoacylglycerol O-acyltransferase 2)
- APOC3 (apolipoprotein C3)
- P4HB (prolyl 4-hydroxylase subunit beta)
- MOGAT1 (monoacylglycerol O-acyltransferase 1)
- CD36 (CD36 molecule (CD36 blood group))
- APOA4 (apolipoprotein A4)
- MGLL (monoglyceride lipase)
- PLB1 (phospholipase B1)
- CES1 (carboxylesterase 1)
- LIPE (lipase E, hormone sensitive type)
- LIPF (lipase F, gastric type)
- PNPLA4 (patatin like domain 4, phospholipase and triacylglycerol lipase)
- DGAT1 (diacylglycerol O-acyltransferase 1)
- APOA1 (apolipoprotein A1)
- PNLIPRP2 (pancreatic lipase related protein 2 (gene/pseudogene))
- CEL (carboxyl ester lipase)
- CPT1B (carnitine palmitoyltransferase 1B)
- LIPG (lipase G, endothelial type)
- APOA5 (apolipoprotein A5)
- CPT2 (carnitine palmitoyltransferase 2)
- PNLIPRP1 (pancreatic lipase related protein 1)
- MTTP (microsomal triglyceride transfer protein)
- CPT1A (carnitine palmitoyltransferase 1A)
- LPL (lipoprotein lipase)
- PNLIP (pancreatic lipase)
- SLC27A1 (solute carrier family 27 member 1)

Set: TG(22:5(4Z,7Z,10Z,13Z,16Z)/18:3(9Z,12Z,15Z)/18:4(6Z,9Z,12Z,15Z))
Link: http://www.hmdb.ca/metabolites/HMDB55095
